# hsa-miR-802

Organism: Homo sapiens
Source: ENCORI (starBase), predicted sites supported by Argonaute CLIP-seq

Targets (1164):
AASDHPPT, ABHD2, ABI1, ABI2, ABL2, AC015813.2, AC026954.2, AC027644.4, AC068547.1, AC073508.2, AC116366.1, AC118553.2, ACAD9, ACBD3, ACSL3, ACSL4, ACTG1, ACVR1, ACVR2A, ADAM17, ADAM23, ADAM9, ADAMTS1, ADAMTS9, ADISSP,
ADNP, ADNP2, AFF4, AFTPH, AGFG1, AGO1, AGPAT3, AGRN, AHCTF1, AHR, AIRIM, AKAP10, AKAP11, AL135905.2, AL353671.1, AL355312.5, AL445685.3, ALDH3A2, ALDH9A1, ALG8, ANKRD13C, ANKRD27, ANKRD40, ANKS1A, ANLN,
ANP32E, ANTXR1, ANXA5, ANXA7, AP1G1, AP3M1, APC, API5, APOLD1, APOOL, APPBP2, AQP4, ARF3, ARF6, ARFGAP2, ARFGEF2, ARHGEF26, ARHGEF7, ARID1A, ARID2, ARID4A, ARL2BP, ARL5A, ARLN, ARMC6,
ARNT, ARPP19, ARRDC3, ARSK, ASB6, ASXL2, ATAD1, ATF2, ATG12, ATP11B, ATP11C, ATP13A3, ATP2B1, ATP2C1, ATP5F1A, ATP6AP2, ATP6V0E1, ATP6V1B2, ATP6V1C1, ATRX, AVL9, B3GALNT1, B3GALT6, B3GLCT, BAG4,
BCAP29, BCAR3, BCAS3, BCL2L11, BCL2L2, BCL7A, BCL7B, BCLAF1, BEND4, BLCAP, BLOC1S2, BLOC1S5-TXNDC5, BLTP1, BLTP3A, BMP1, BMP2, BMPR2, BPNT2, BTBD3, BTBD7, BTF3, BTF3L4, BTG2, BUB3, C11orf58,
C12orf76, C15orf40, C18orf32, C1GALT1, C21orf91, C2orf68, C4orf46, C5orf15, C6orf120, C9orf40, CACNA2D1, CALM1, CALM2, CALU, CAMSAP1, CANX, CAPRIN1, CAPZA1, CASC3, CASP2, CBX3, CCDC117, CCDC47, CCDC6, CCN1,
CCND2, CCNE2, CCNG1, CCNG2, CCR10, CCT6A, CCT7, CCT8, CD109, CD164, CD2AP, CD44, CD46, CD47, CD59, CDC23, CDC42BPA, CDC42SE2, CDH11, CDK1, CDK19, CDK6, CDV3, CELF2, CENPA,
CENPN, CFAP97, CFL2, CFLAR, CHAMP1, CHD1, CHD2, CHD6, CHD7, CHD9, CHN1, CHORDC1, CHTF8, CIRBP, CKS2, CLCN5, CLIP1, CNEP1R1, CNIH1, CNOT6L, CNOT9, CNP, CNST, CNTN2, COL4A5,
COL5A2, COL6A1, COLGALT1, COX15, COX6A1, COX8A, CPEB2, CPNE3, CPNE8, CPS1, CPSF6, CREB1, CREBBP, CRKL, CRMP1, CSDE1, CSE1L, CSNK1G3, CSTF2T, CTDSPL2, CTNND1, CTTNBP2NL, CUL4A, CUX1, CXADR,
CXCL2, CYBRD1, CYP1B1, CYP51A1, CYTH3, DARS1, DCAF7, DCBLD2, DCP2, DCTN4, DCUN1D4, DDIT4, DDX17, DDX18, DDX21, DDX47, DEK, DENND4C, DENND6A, DENR, DEPDC1B, DERPC, DGCR2, DIAPH1, DICER1,
DIMT1, DIPK1B, DIPK2A, DLAT, DMTF1, DNAJB4, DNAJC10, DNAJC13, DNM1L, DOCK1, DONSON, DPM1, DPP8, DPY19L1, DPYSL2, DPYSL3, DR1, DSE, DST, DTX4, DUS4L-BCAP29, DUSP16, DUSP5, DUSP9, DVL3,
E2F3, EAF1, ECHDC1, EDC3, EDIL3, EDN1, EEA1, EEF2K, EEIG2, EFCAB14, EFR3A, EHF, ELAVL2, ELK4, ELOA, EMCN, EML4, ENPP4, EPAS1, EPC2, EPM2AIP1, EPS15, ERLIN2, ERMP1, ERRFI1,
ESR1, ETNK1, EXOC5, EXTL2, FADS1, FAF2, FAM168B, FAM171B, FAM199X, FAM217B, FAM219B, FAM3C, FAS, FASTKD5, FAT4, FBLIM1, FBLN5, FBN2, FBXL19, FBXL3, FBXO10, FBXO45, FBXW11, FGF1, FGF12,
FGF2, FGFR3, FHIP2A, FHL2, FLOT2, FLT1, FMNL2, FMR1, FN1, FNBP1L, FNDC3B, FNIP1, FOS, FOXA1, FOXK2, FOXO3, FRS2, FSTL1, FTO, FYN, FZD1, G3BP1, G3BP2, GADD45A, GADD45B,
GALNT17, GALNT7, GATA2, GATAD2B, GCLM, GDA, GGA2, GGA3, GHITM, GID8, GLCE, GLOD4, GLUL, GMFB, GMPS, GNB4, GNE, GNG12, GNPNAT1, GNPTAB, GOLGA3, GOLGA7, GOLGB1, GOPC, GPD1L,
GPD2, GPR137B, GRHL3, GRPEL1, GSE1, GSK3B, GTF2E2, GUCY1A2, GUF1, GULP1, GXYLT1, GYS1, H1-0, H2AZ1, H3-3B, HBEGF, HBP1, HEATR1, HECTD1, HEG1, HES1, HES2, HIF1A, HINT3, HIPK1,
HIPK2, HIPK3, HK2, HLTF, HMGA1, HMGA2, HMGN1, HNRNPA3, HNRNPF, HNRNPH3, HOMEZ, HOOK1, HOXA5, HOXB3, HOXB8, HSPA13, HSPA5, HSPA8, HSPB8, HSPD1, ICE2, IER2, IFNAR1, IGF1, IGFBP5,
IKZF2, IL2RB, IL6R, IL6ST, INO80D, INPP5A, INPP5B, INPP5F, INTS6, IPO5, IREB2, IRS2, IST1, ITGAV, ITGB1, ITM2B, ITPRID2, ITPRIPL2, IVNS1ABP, JADE1, JAK1, JMJD1C, KBTBD6, KCNMA1, KCTD12,
KCTD15, KDELR2, KDM3B, KHDRBS1, KHNYN, KIAA1549L, KIFBP, KLF10, KLHL15, KLHL20, KLHL23, KLHL24, KLHL4, KLHL8, KMT2A, KMT2C, KNL1, KPNA1, KYAT3, LAMC1, LANCL1, LAPTM4A, LARP1, LARP4, LARP4B,
LATS2, LCLAT1, LCP1, LDLR, LEMD2, LEPROT, LEPROTL1, LIFR, LIMCH1, LIMK2, LIPG, LMAN1, LNPEP, LNPK, LONP2, LPAR3, LRIF1, LRIG1, LRIG3, LRP11, LRPPRC, LRRC58, LRRFIP1, LSM14B, LSM4,
LSS, LTN1, LUC7L2, LUC7L3, LUM, LYPD6, LZTS2, M6PR, MACF1, MACROH2A1, MAL2, MAMDC2, MAML2, MAN1A2, MANEA, MAP3K2, MAP3K21, MAP4K3, MAP4K4, MAP7, MAP9, MAPK1, MARCKS, MATR3, MBNL2,
MCF2L2, MCL1, MDFI, MECP2, MED13, MED21, MEF2A, MEGF9, MELK, MEN1, MESD, MET, METAP2, METTL16, MEX3B, MFAP3, MFN2, MFSD1, MGA, MGAT4A, MIB1, MID1, MIER3, MIGA1, MINDY2,
MKNK2, MMADHC, MMD, MME, MMP16, MOB1B, MPDZ, MPV17, MRE11, MRPL15, MRPL19, MRPS10, MSANTD4, MSL2, MTBP, MTDH, MTF1, MTFR1, MTHFD2, MTMR12, MTMR9, MTR, MTRR, MTURN, MTX3,
MXI1, MYEF2, MYO10, MYO5B, MZT1, N4BP1, NAA50, NABP1, NACC2, NADK, NALCN, NAP1L1, NAPB, NAV3, NBEAL1, NCEH1, NCOA2, NCOA4, NCOA7, NDC1, NDUFA5, NECAP1, NECTIN1, NELL2, NET1,
NETO2, NEURL4, NFAT5, NFATC1, NFATC3, NFIB, NFKBIA, NFXL1, NFYC, NIBAN1, NIN, NKRF, NKTR, NKX6-1, NLK, NMNAT2, NOTCH2, NPLOC4, NR1D2, NRAS, NRCAM, NRP2, NSD1, NSMAF, NT5E,
NUDT11, NUP210, NUP50, NUP58, NUS1, OAT, OAZ2, OCRL, OPA3, OPALIN, OSBP, OSBPL3, OSBPL8, OTUD3, OTUD4, OTULIN, OXSR1, PAFAH1B1, PAFAH1B2, PAIP2, PALLD, PALS1, PAN3, PAPSS2, PARM1,
PBK, PBRM1, PCDH19, PCDHGA1, PCDHGA10, PCDHGA11, PCDHGA12, PCDHGA2, PCDHGA3, PCDHGA4, PCDHGA5, PCDHGA6, PCDHGA7, PCDHGA8, PCDHGA9, PCDHGB1, PCDHGB2, PCDHGB3, PCDHGB4, PCDHGB5, PCDHGB6, PCDHGB7, PCDHGC3, PCDHGC4, PCDHGC5,
PCMTD1, PCNA, PCNP, PCYOX1L, PDCL, PDE4B, PDE5A, PDE7A, PDHX, PDRG1, PDZD8, PEAK1, PEDS1-UBE2V1, PFN2, PGAP1, PGAP6, PGM2L1, PGRMC1, PHAF1, PHF20, PHF6, PHF8, PHTF2, PIK3R3, PIKFYVE,
PIP4K2B, PITPNA, PKIA, PLA2G15, PLD6, PLEKHA5, PLEKHB2, PLEKHH1, PLIN2, PLPP3, PLPP5, PLS3, PLXNA2, PMAIP1, PMEPA1, PNISR, PODXL, POFUT2, POGK, PPFIA1, PPFIBP1, PPIF, PPP1R12A, PPP1R12B, PPP1R15B,
PPP3CA, PPTC7, PRDM1, PREPL, PRKAA1, PRKAR1A, PRKCB, PRKD3, PRMT3, PROSER1, PROSER2, PRP4K, PRRC1, PRTG, PSMD3, PTAR1, PTBP1, PTCD3, PTCH1, PTEN, PTGIS, PTK2, PTP4A1, PTPRG, PTPRK,
PTX3, PURB, PXYLP1, PYGB, QKI, QSER1, RAB13, RAB14, RAB18, RAB1A, RAB2B, RAB31, RAB3IP, RAB40C, RAB5A, RAB6B, RAB7A, RABGAP1, RABGEF1, RAC1, RAD1, RAD50, RAN, RANBP6, RANBP9,
RAP2C, RB1, RBBP4, RBFOX1, RBM12, RBM24, RBMX, RBSN, RC3H2, RCAN1, RCOR1, RDH11, RDH14, REEP5, RELL1, REST, RETREG1, REV3L, RFFL, RFXAP, RGMB, RHBDD2, RHOA, RHOU, RICTOR,
RIDA, RIF1, RIGI, RIMOC1, RMND5A, RND3, RNF141, RNF144B, RNF149, RNF166, RNF169, RNF38, RNF4, RNF41, RNF6, RNF7, RNF8, RO60, RORA, RPA2, RPL13A, RPL17-C18orf32, RPL31, RPRD1A, RPRD1B,
RPRD2, RPS23, RPS6KA3, RRAS2, RRBP1, RREB1, RTL6, RTN3, RYBP, S100PBP, SACM1L, SAMD4A, SAMD9, SAR1A, SASH1, SATB1, SC5D, SCAMP1, SCARB2, SCD, SCG2, SCYL2, SDC1, SDC4, SEC11A,
SEC11C, SEC23IP, SEC24A, SEC24C, SEC63, SECISBP2L, SELENOH, SELENOT, SENP2, SENP5, SEPTIN10, SEPTIN11, SERINC3, SERP1, SERPINH1, SESN3, SF1, SFT2D3, SGMS2, SGPP1, SH3BGRL2, SH3BP4, SH3PXD2A, SHANK3, SHMT2,
SHROOM2, SHTN1, SIK1, SIKE1, SIX1, SIX4, SLC12A2, SLC15A4, SLC1A2, SLC1A5, SLC20A1, SLC25A13, SLC29A1, SLC2A1, SLC2A3, SLC30A1, SLC35A2, SLC35A5, SLC35E3, SLC37A3, SLC38A1, SLC39A10, SLC39A14, SLC41A1, SLC4A7,
SLC5A3, SLC6A15, SLC6A9, SLC71A1, SLC7A11, SLC7A2, SLC9A6, SLCO1A2, SLFN11, SLK, SLTM, SMAD2, SMAP1, SMAP2, SMARCE1, SMC1A, SMC2, SMC5, SMCR8, SMIM7, SMIM8, SNAP91, SNAPC1, SNIP1, SNN,
SNRK, SNRPE, SNX1, SNX16, SNX3, SNX5, SOAT1, SOCS4, SOCS5, SOWAHC, SOX5, SOX6, SP1, SPAG9, SPDL1, SPIRE1, SPOCK1, SPRED1, SPTBN1, SPTY2D1, SREK1, SREK1IP1, SRP19, SRPK2, SRSF1,
SRSF11, SRSF2, SRSF3, SRSF6, SRSF9, SSR1, SSR3, ST3GAL6, STARD7, STAT1, STAU1, STEAP2, STIM1, STRAP, STRBP, STRN3, STT3B, STX12, STX2, STX7, STYK1, SYDE1, SYNCRIP, SYNGR1, SYNGR2,
SYNJ2BP, SYT4, TACC1, TAF11, TAF4, TANC1, TANC2, TARDBP, TAX1BP1, TBC1D20, TBC1D23, TCF4, TCF7L2, TDG, TDRKH, TEAD1, TECRL, TERF2IP, TET3, TFG, TFRC, TGFB2, TGFBR1, TGFBR2, TGFBR3,
TGIF1, THBD, THBS2, TIA1, TIGAR, TIPIN, TJAP1, TJP1, TLK1, TLL1, TMED5, TMED9, TMEM106B, TMEM123, TMEM129, TMEM131, TMEM161B, TMEM167A, TMEM209, TMEM245, TMEM254, TMEM43, TMEM59, TMEM65, TMEM68,
TMEM86A, TMOD3, TMPPE, TMTC1, TMX3, TNPO1, TNPO2, TNRC6B, TOMM20, TP53INP1, TPD52L2, TPM2, TPX2, TRAF3, TRAF6, TRAPPC13, TRAPPC2, TRAPPC6B, TRERF1, TRIB2, TRIM35, TRIM36, TRIM4, TRPC1, TRPM7,
TSEN15, TSLIG2, TSPYL1, TTC14, TTC33, TTPAL, TUSC2, TXNDC12, TXNDC5, UBAC2, UBE2D2, UBE2E1, UBE2V1, UBE2W, UBE3A, UBN2, UBP1, UBR1, UBR3, UBR5, UBR7, UBXN7, UFC1, UHRF1, ULK3,
USF3, USP14, USP25, USP31, USP8, VAMP3, VANGL1, VAV3, VBP1, VGLL4, VLDLR, VMA21, VMP1, VOPP1, VPS13A, VPS26C, VPS36, VPS8, WAPL, WASF3, WDFY3, WDR33, WDR37, WDR82, WNT10B,
WNT5A, WTAP, WWP1, XIAP, XIRP2, XPNPEP3, XPO1, XPO4, XPO7, XPR1, XRN1, YOD1, YTHDF1, YWHAZ, ZBED6, ZBTB10, ZBTB18, ZBTB34, ZBTB39, ZBTB41, ZBTB8A, ZC3H11A, ZC3HAV1, ZCCHC10, ZCCHC24,
ZCCHC9, ZDHHC7, ZFHX3, ZFHX4, ZFP36L2, ZFR, ZFTA, ZIC1, ZMAT3, ZNF10, ZNF106, ZNF148, ZNF264, ZNF282, ZNF33A, ZNF362, ZNF365, ZNF367, ZNF445, ZNF460, ZNF516, ZNF521, ZNF527, ZNF567, ZNF592,
ZNF597, ZNF608, ZNF626, ZNF638, ZNF652, ZNF678, ZNF711, ZNF772, ZNF792, ZNF805, ZNF91, ZSCAN25, ZSWIM3, ZWILCH
